# CCDC62

Organism: Homo sapiens
Source: miEAA, miRTarBase mature

microRNAs (4):
hsa-miR-4522, hsa-miR-345-5p, hsa-miR-3161, hsa-miR-4714-5p
